# progeroid syndrome

Organism: Homo sapiens
Source: GenCC gene-disease validity submissions

Genes (1):
- BUD13 (BUD13 spliceosome associated protein): limited (autosomal recessive, Ambry Genetics)

Identifier: MONDO:0015333
